# neuroepidermoblast

Organism: Drosophila melanogaster
Source: Alliance of Genome Resources curated wild-type expression

A cell of a proneural cluster of the neurectoderm, that will become either a neuroblast or an epidermoblast (Campos-Ortega, 1995).

Genes expressed here (1):
- E(spl)m8-HLH (Enhancer of split m8, helix-loop-helix): (embryonic stage 17, in situ reporter) PMID:7600959; (embryonic stage 10, in situ reporter) PMID:7600959; 8 more

Identifier: FBbt:00005148
Synonyms: proneural cluster cell
Parent terms: is a somatic precursor cell; part of proneural cluster
